Organism: Drosophila melanogaster
Source: Gene Ontology annotations
Aspect: cellular component
Evidence codes: IBA biological aspect of ancestor

Genes annotated directly (1):
- Trc8 (TRC8 ring finger protein): part of, IBA

GO term: Derlin-1 retrotranslocation complex
A protein complex that functions in the retrotranslocation step of ERAD (ER-associated protein degradation), and includes at its core Derlin-1 oligomers forming a retrotranslocation channel.
Identifier: GO:0036513
Synonyms: Derlin-1 complex; Derlin-1 protein dislocation complex; Derlin-1 retro-translocation complex; Derlin-1 retrotranslocon; ERAD protein dislocation complex
Parent terms: is a membrane protein complex; is a endoplasmic reticulum protein-containing complex; part of endoplasmic reticulum membrane
